Organism: Xenopus tropicalis
Source: Alliance of Genome Resources disease annotations
Evidence codes: IEA electronic annotation

Associated genes (1):
- hlcs: implicated via orthology, IEA based on HLCS (Hsa)

Disease: holocarboxylase synthetase deficiency
A multiple carboxylase deficiency that involves a deficiency in holocarboxylase synthetase.
Identifier: DOID:859
Synonyms: biotin-(propionyl-CoA-carboxylase) ligase deficiency; Early Onset Biotin Responsive Multiple Carboxylase Deficiency; Early Onset Combined Carboxylase Deficiency; HLCS Deficiencies; HLCS Deficiency; Holocarboxylase Synthetase Deficiencies
Parent terms: is a multiple carboxylase deficiency
